Organism: Bos taurus
Source: Gene Ontology annotations
Aspect: biological process
Evidence codes: IBA biological aspect of ancestor; IEA electronic annotation; ISS sequence or structural similarity

Genes annotated directly (4):
- DIPK2A (divergent protein kinase domain 2A): involved in, IBA; IEA
- ESR1 (estrogen receptor 1): involved in, ISS
- IGF1 (insulin like growth factor 1): involved in, IEA; ISS
- MAPK7 (mitogen-activated protein kinase 7): involved in, ISS

Genes annotated directly: involved in, IEA (4):
GRIA4 LYPD3 APOH LRP6

GO term: negative regulation of smooth muscle cell apoptotic process
Any process that stops, prevents, or reduces the frequency, rate, or extent of smooth muscle cell apoptotic process.
Identifier: GO:0034392
Synonyms: down regulation of smooth muscle cell apoptosis; down-regulation of smooth muscle cell apoptosis; downregulation of smooth muscle cell apoptosis; negative regulation of SMC apoptosis
Parent terms: is a negative regulation of muscle cell apoptotic process; is a regulation of smooth muscle cell apoptotic process
Regulates: negatively regulates smooth muscle cell apoptotic process
Child terms with annotated genes: negative regulation of vascular associated smooth muscle cell apoptotic process (1)
